# heterochromatin (GO:0000792)

Organism: Caenorhabditis elegans
Source: WormEnrichr library Coexpression Predicted GO Cellular Component 2018
Set type: genes predicted for the term from their co-expression with genes already linked to it

Genes (78):
- apc-11 (Anaphase-promoting complex subunit 11)
- asd-1 (RRM domain-containing protein)
- baf-1 (Barrier-to-autointegration factor 1)
- bir-1 (Chromosomal passenger complex protein bir-1)
- bub-3 (Mitotic checkpoint protein bub-3)
- bud-31 (Protein BUD31 homolog)
- ccch-5 (C3H1-type domain-containing protein)
- cpf-2 (RRM domain-containing protein)
- crn-1 (Flap endonuclease 1)
- cyb-1 (G2/mitotic-specific cyclin-B1)
- cyn-11 (Peptidyl-prolyl cis-trans isomerase 11)
- djr-1.1 (Glutathione-independent glyoxalase DJR-1.1)
- dnc-3 (DyNactin Complex component)
- dnj-23 (J domain-containing protein)
- dpy-30 (Dosage compensation protein dpy-30)
- elb-1 (Ubiquitin-like domain-containing protein)
- exos-1 (Exosome complex component CSL4 homolog)
- F33H2.3 (Acidic leucine-rich nuclear phosphoprotein 32-related protein 1)
- F40F4.7 (N-terminal methionine N(alpha)-acetyltransferase NatE)
- flh-3 (FLYWCH transcription factor 3)
- fndc-1 (FUN14 domain-containing protein fndc-1)
- gtf-2F2 (General transcription factor IIF subunit 2)
- gut-2 (U6 snRNA-associated Sm-like protein LSm2)
- hel-1 (Spliceosome RNA helicase DDX39B homolog)
- K08E4.2 (Glycolipid transfer protein domain-containing protein)
- kbp-2 (Mediator of RNA polymerase II transcription subunit 21)
- lido-12 (LIn-8 Domain containing)
- lido-9 (Alcohol dehydrogenase transcription factor myb/sant-like protein)
- lin-37 (uncharacterized protein)
- lin-53 (putative histone-binding protein lin-53)
- lin-65 (ML domain-containing protein;RING-type domain-containing protein;uncharacterized protein)
- lsm-5 (U6 snRNA-associated Sm-like protein LSm5)
- lsm-6 (U6 snRNA-associated Sm-like protein LSm6)
- mdf-2 (HORMA domain-containing protein;Mitotic spindle assembly checkpoint protein MAD2A)
- mis-12 (uncharacterized protein)
- mrg-1 (Mortality factor related protein 1)
- par-6 (Partitioning defective protein 6)
- pcn-1 (Proliferating cell nuclear antigen)
- pmlr-1 (FHA domain-containing protein)
- pqbp-1.1 (WW domain-containing protein)
- psf-1 (putative DNA replication complex GINS protein PSF1)
- ran-1 (GTP-binding nuclear protein ran-1)
- repo-1 (Splicing factor 3A subunit 2)
- rfc-2 (Replication factor C subunit 2)
- rnp-3 (RRM domain-containing protein)
- rnp-5 (RRM domain-containing protein)
- rpb-10 (DNA-directed RNA polymerases I, II, and III subunit RPABC5)
- rpb-12 (DNA-directed RNA polymerases I, II, and III subunit RPABC4)
- rpb-6 (putative DNA-directed RNA polymerases I, II, and III subunit RPABC2)
- rpb-7 (DNA-directed RNA polymerase II subunit RPB7)
- rsp-1 (putative splicing factor, arginine/serine-rich 1)
- rsp-2 (putative splicing factor, arginine/serine-rich 2)
- rsp-4 (putative splicing factor, arginine/serine-rich 4)
- rsp-6 (putative splicing factor, arginine/serine-rich 6)
- sap-49 (Splicing factor 3B subunit 4)
- sea-1 (T-box transcription factor 18)
- sftb-6 (Splicing factor 3B subunit 6-like protein)
- skr-10 (Skp1-related protein)
- smo-1 (Small ubiquitin-related modifier)
- sms-2 (Phosphatidylcholine:ceramide cholinephosphotransferase 2)
- snr-5 (putative small nuclear ribonucleoprotein F)
- snr-6 (putative small nuclear ribonucleoprotein E)
- snrp-3 (U1 small nuclear ribonucleoprotein C)
- snrp-40.1 (U5 small nuclear ribonucleoprotein 40 kDa protein)
- spr-3 (Suppressor of presenilin protein 3)
- ssup-72 (RNA polymerase II subunit A C-terminal domain phosphatase ssup-72)
- sut-6 (FHA domain-containing protein)
- swan-1 (WD_REPEATS_REGION domain-containing protein)
- T19H12.2 (Acidic leucine-rich nuclear phosphoprotein 32-related protein 2)
- taf-11.1 (Transcription initiation factor TFIID subunit 11)
- taf-6.1 (TAF (TBP-associated transcription factor) family;TAF6 C-terminal HEAT repeat domain-containing protein;Transcription initiation factor TFIID subunit 6)
- tba-1 (Tubulin alpha chain)
- tipn-1 (Protein TIPIN homolog)
- ubc-16 (Ubiquitin-conjugating enzyme E2 W)
- ung-1 (Uracil-DNA glycosylase)
- wdr-5.1 (WD repeat-containing protein wdr-5.1)
- Y116A8C.19 (C3H1-type domain-containing protein)
- ZK973.9 (SS18 N-terminal domain-containing protein)
